mitochondrion organization
Danio rerio, ZFIN single-gene phenotypes, by affected structure or process

A process that is carried out at the cellular level which results in the assembly, arrangement of constituent parts, or disassembly of a mitochondrion; includes mitochondrial morphogenesis and distribution, and replication of the mitochondrial genome as well as synthesis of new mitochondrial components.

Identifier: GO:0007005
Synonyms: mitochondria organization; mitochondrial biogenesis; mitochondrial organization; mitochondrion biogenesis; mitochondrion organisation
Parent terms: is a organelle organization
Child terms with annotated genes: mitochondrial fission (1); mitochondrial membrane organization (1)
Aspect: biological process

Genes whose perturbation gives this phenotype (1):
- adgrg6 (adhesion G protein-coupled receptor G6): (process quality) s883Tg + MO4-adgrg6 ZDB-PUB-131105-10

Further genes annotated to more specific terms (2):
mib1, slc25a46
